# medulla intrinsic neuron Mi4

Organism: Drosophila melanogaster
Source: Alliance of Genome Resources curated wild-type expression

Medulla intrinsic narrow field neuron with both fine and bleb-type arborizations in medulla layers M1, M2, M3 and M8, but with only fine arborizations in medulla layers M4 and M5, and only bleb-type arborizations in medulla layer M9 (Morante and Desplan, 2008; Fischbach and Dittrich, 1989). It receives input from the lamina monopolar neuron L5 and photoreceptor R8 (Takemura et al., 2013). It is a GABAergic neuron (Takemura et al., 2017). There is usually one of these cells per optic column (Nern et al., 2025).

Genes expressed here (6):
- ey (eyeless): (adult stage, in situ reporter) PMID:18403201
- VGlut (Vesicular glutamate transporter): (adult stage, in situ reporter) PMID:21573163
- Gad1 (Glutamic acid decarboxylase 1): (adult stage, in situ reporter) PMID:31939737
- GluClalpha (Glutamate-gated chloride channel subunit alpha): (adult stage, transcript expression) PMID:31535971
- Rdl (Resistant to dieldrin): (adult stage, transcript expression) PMID:31535971
- DIP-gamma (Dpr-interacting protein gamma): (adult stage, in situ reporter) PMID:30467080; (adult stage, in situ reporter) PMID:26687361

Identifier: FBbt:00003779
Synonyms: medullary intrinsic neuron Mi4; Mi4
Parent terms: is a medulla intrinsic columnar neuron; is a Notch OFF hemilineage secondary neuron; is a adult GABAergic neuron; is a optic lobe narrow field columnar neuron
